Gene set: testicular yolk sac tumor
Species: Homo sapiens
Database: Harmonizome dataset DISEASES Text-mining Gene-Disease Association Evidence Scores
Set type: disease
Association: gene-disease associations from automated text-mining of biomedical literature
Measurement: association by text-mining

Genes (15):
AFP, HPX, RUNX3, GPC3, APC, AHSG, TF, HP, HPR, ALB, MDM2, TTR, APOA1, CD44, B2M
